# 1-phosphatidylinositol-3-kinase activity

Organism: Sus scrofa
Source: Gene Ontology annotations
Aspect: molecular function
Evidence codes: IBA biological aspect of ancestor; IEA electronic annotation; ISS sequence or structural similarity

Catalysis of the reaction: a 1-phosphatidyl-1D-myo-inositol + ATP = a 1-phosphatidyl-1D-myo-inositol 3-phosphate + ADP + H+.

Genes annotated directly (5):
- PIK3C2G (phosphatidylinositol-4-phosphate 3-kinase catalytic subunit type 2 gamma): enables, IEA
- PIK3CA (phosphatidylinositol-4,5-bisphosphate 3-kinase catalytic subunit alpha): enables, IEA
- PIK3C3 (phosphatidylinositol 3-kinase catalytic subunit type 3): enables, IEA; IBA; ISS
- ATM (ATM serine/threonine kinase): enables, IEA; ISS
- PIK3CG (phosphatidylinositol-4,5-bisphosphate 3-kinase catalytic subunit gamma): enables, IEA; IBA; ISS

Genes annotated directly: enables, IEA; IBA (4):
- PIK3C2A (phosphatidylinositol-4-phosphate 3-kinase catalytic subunit type 2 alpha)
- PIK3C2B (phosphatidylinositol-4-phosphate 3-kinase catalytic subunit type 2 beta)
- PIK3CB (phosphatidylinositol-4,5-bisphosphate 3-kinase catalytic subunit beta)
- PIK3CD (phosphatidylinositol-4,5-bisphosphate 3-kinase catalytic subunit delta)

Identifier: GO:0016303
Synonyms: 1-phosphatidylinositol 3-kinase activity; PI3-kinase activity; PI3K; PtdIns-3-kinase activity
Parent terms: is a phosphatidylinositol kinase activity
